Disease: developmental and epileptic encephalopathy 16
Species: Rattus norvegicus
Database: Rat Genome Database disease ontology annotations
Description: A developmental and epileptic encephalopathy characterized by seizure onset in the first weeks or months of life, delayed or regression of psychomotor development, and hypotonia that has material basis in homozygous or compound heterozygous mutation in the TBC1D24 gene on chromosome 16p13.
Identifier: DOID:0080449
Synonyms: DEE16; early infantile epileptic encephalopathy 16; EIEE16
Parent terms: is a early infantile epileptic encephalopathy; is a autosomal recessive disease; is a developmental and epileptic encephalopathy
Evidence codes: ISO sequence orthology; ISS sequence or structural similarity

Genes annotated directly (3):
- Opa1 (OPA1, mitochondrial dynamin like GTPase): ISO from ClinVar PMID:25326637
- Tbc1d24 (TBC1 domain family, member 24): ISO from OMIM; ISO from ClinVar PMID:18414213; ISS from MouseDO
- Cdh1 (cadherin 1): ISO from ClinVar PMID:25741868
